Organism: Macaca mulatta
Source: Gene Ontology annotations
Aspect: cellular component
Evidence codes: ISS sequence or structural similarity

Genes annotated directly (2):
- SNAP25 (synaptosome associated protein 25): located in, ISS
- VAMP2 (vesicle associated membrane protein 2): located in, ISS

GO term: photoreceptor cell terminal bouton
A specialized region of the axon terminus portion of a photoreceptor cell axon. A photoreceptor cell is a neuron specialized to detect and transduce light.
Identifier: GO:1990796
Parent terms: is a terminal bouton
